Organism: Homo sapiens
Source: Enrichr library PFOCR Pathways 2023
Set type: genes read from a pathway figure of a published paper
Resource: https://pfocr.wikipathways.org/

Genes (19):
- ATF2 (activating transcription factor 2)
- DAXX (death domain associated protein)
- ECSIT (ECSIT signaling integrator)
- EGFR (epidermal growth factor receptor)
- ELK1 (ETS transcription factor ELK1)
- FAS (Fas cell surface death receptor)
- FLNA (filamin A)
- GCK (glucokinase)
- GRB2 (growth factor receptor bound protein 2)
- JUND (JunD proto-oncogene, AP-1 transcription factor subunit)
- MAX (MYC associated transcriptional regulator X)
- MET (MET proto-oncogene, receptor tyrosine kinase)
- MOS (MOS proto-oncogene, serine/threonine kinase)
- MPI (mannose phosphate isomerase)
- POLE (DNA polymerase epsilon, catalytic subunit)
- TAB2 (TGF-beta activated kinase 1 (MAP3K7) binding protein 2)
- TNF (tumor necrosis factor)
- TRAF2 (TNF receptor associated factor 2)
- TRAF6 (TNF receptor associated factor 6)

Set: PMC5628484 F6
Study: PMC5628484
